microRNA set: geranyl diphosphate metabolic process (GO:0033383)
Species: Homo sapiens
Database: miEAA, GO Annotations indirect mature

microRNAs (4):
hsa-miR-198, hsa-miR-455-3p, hsa-miR-526b-5p, hsa-miR-5584-3p
